PMC3781103-pone.0074993.s009.xlsx-468-GEO UP-Unnamed 6
Homo sapiens, Enrichr library Rummagene signatures

Study: PMC3781103
Set type: gene sets mined from supplementary tables of open-access papers
Resource: https://rummagene.com/

Labelled up (11):
BCL11A, DSC3, KRT15, NDRG2, PGBD5, PROM1, SERPINA3, TM4SF1, TRIM2, VGLL1, ZIC1
